# classic dopamine transporter deficiency syndrome

Organism: Drosophila melanogaster
Source: Alliance of Genome Resources disease annotations
Evidence codes: IEA electronic annotation

A dopamine transporter deficiency syndrome characterized by infantile onset of chorea, dystonia, ballismus, and orolingual dyskinesia followed by progressive parkinsonism-dystonia that has material basis in homozygous or compound heterozygous mutation in the SLC6A3 gene on chromosome 5p15.33. Another distinct feature is an elevated homovanillic acid to hydroxyindoleacetic acid ratio in cerebrospinal fluid.

Associated genes (1):
- DAT (Dopamine transporter): implicated, CEC (DAT<Z2-1744>) PMID:27481941; CEC (roo{}DAT<fmn>|M{UAS-hDAT.R445C}unspecified) PMID:34002696; CEA (roo{}DAT<fmn>|M{UAS-hDAT.R445C}unspecified) PMID:34002696 | implicated via orthology, IEA based on SLC6A3 (Hsa)

Identifier: DOID:0070489
Synonyms: classic DTDS; infantile parkinsonism-dystonia 1; PKDYS1
Parent terms: is a autosomal recessive disease; is a dopamine transporter deficiency syndrome
